Organism: Dictyostelium discoideum
Source: Gene Ontology annotations
Aspect: biological process
Evidence codes: IBA biological aspect of ancestor

Genes annotated directly (2):
- DDB_G0268038 (hypothetical protein): involved in, IBA
- DDB_G0288529 (hypothetical protein): involved in, IBA

GO term: regulation of barbed-end actin filament capping
Any process that modulates the frequency, rate or extent of barbed-end actin filament capping.
Identifier: GO:2000812
Synonyms: regulation of barbed-end actin capping activity; regulation of barbed-end F-actin capping activity; regulation of plus-end actin filament capping activity; regulation of plus-end F-actin capping activity
Parent terms: is a regulation of actin filament polymerization; is a regulation of actin filament depolymerization
Regulates: regulates barbed-end actin filament capping
Child terms with annotated genes: negative regulation of barbed-end actin filament capping (1)
